# TG(16:1(9Z)/20:2n6/20:2n6)

Organism: Homo sapiens
Source: Harmonizome dataset HMDB Metabolites of Enzymes
Set type: metabolite
Association: protein-metabolite associations by manual literature curation
Measurement: association by literature curation

Genes (34):
APOA1, APOA4, APOA5, APOB, APOC3, APOE, CD36, CEL, CES1, CETP, CPT1A, CPT1B, CPT2, DGAT1, DGAT2, LIPA, LIPC, LIPE, LIPF, LIPG, LPL, MGLL, MOGAT1, MOGAT2, MOGAT3,
MTTP, P4HB, PLB1, PNLIP, PNLIPRP1, PNLIPRP2, PNPLA3, PNPLA4, SLC27A1

Link: http://www.hmdb.ca/metabolites/HMDB48796
